Transcription factor: ASCL5 (achaete-scute family bHLH transcription factor 5)
Species: Homo sapiens
Database: ChEA3 tissue library, breast
Content: genes co-expressed with the factor in samples of this tissue

Co-expressed genes (300):
GEMIN2P1, TRMT112P7, DUX4L12, DNAJC19P2, POU5F1P2, TBC1D3P6, EEF1DP8, RP11-357G3.1, RP11-64C12.9, OR9G9, RP11-31H15.2, IPPKP1, RFKP1, RP11-359P18.8, CSTP1, RP11-85L21.5, PIK3R5, AHCYP4, RP11-368M16.5, VGLL2, OR6C3, SLC47A1P1, RP11-453D16.1, AC092568.1, COX11P1,
SPATA3, RP11-260A9.1, H2ACP1, AP000350.7, GS1-388B5.5, RP11-468E2.6, SRIP1, ZFYVE9P2, OR2W5, OR13C6P, LRRC14, KRTAP23-1, OR1L8, ABT1P1, RP11-34H11.3, RPS12P27, UBA52P5, RP11-5P18.11, CRIPTOP7, SNX18P27, RP5-1025A1.2, CEACAMP3, OR7G1, THAP7, AZIN2,
AP000457.2, CDK2AP2P2, UBQLN4P1, IGHVII-30-1, CCKAR, NPFF, RP11-332G1.1, MARK2P14, OR1M4P, GJD3, OR10G3, RP11-314A15.2, IGLV3-30, HAND1, PRLHR, MTCO2P24, CTD-2509G16.1, PAWRP1, RP11-261B23.1, CHCHD2P8, FMO8P, ITGB7, H2AZP1, RP11-59K5.1, RP11-793H13.10,
MTND1P26, SAPCD2P2, IGHVII-31-1, TMEM247, RP4-657M3.2, GGN, GS1-388B5.4, OR5M12P, SALL4P5, EEF1GP7, TNP1, IGLCOR22-2, TREHP1, RP11-218C23.1, RP11-326L9.2, TRBVB, OR2S1P, PCDHA2, RP11-467D10.2, RP11-876N24.1, RPS2P28, AC006499.3, RP11-73M18.11, RP11-438F14.10, KLHL18,
SPMIP10, BUB1B-PAK6, RP5-879K22.1, SPHKAP, Z84721.4, OR2G2, OR2G6, WI2-2334D6.1, MAF, MYBBP1A, PDX1, RP11-812E19.5, HCRTR1, RP11-379K17.2, RP11-340I6.4, RSPO3, REG3A, IFNWP2, RP1-31B8.1, RP11-123G9.1, CDRT15P1, MTCO1P51, HTR6, SMARCD1, ENTR1P2,
PEX16, NIPA2P5, SLC22A2, MYH7, RP11-670N15.2, FRMD1, RP11-74M13.6, KLK1, ANKRD54P1, RP11-467H10.1, CH17-248H7.3, RP11-677O4.4, DND1P1, CROCCP1, LL0XNC01-116E7.1, CCR9, CAPNS1P1, RPL7P43, CIMAP2, OR2W4P, ATP6V1G1P3, DUX4, ANHX, ITLN2, GLULP6,
RPL7AP65, SPATA31D2P, AC104389.32, PCDHA12, CTF1, OR8J3, RP11-259G18.1, SLC6A21P, TUBA3GP, ZDHHC19, RP11-613F7.1, GUCY2F, HIRAP1, AC018641.7, DAZAP2P1, SLC35G4, RP5-1119A7.11, RHBDL3, OGFOD2, CHRNA6, CAP1P2, MUL1, CTBP2P6, MAST4, VDAC2P3,
RP11-3M1.3, BTG1P1, BCRP4, RP11-764I5.1, RBM17P2, HMGN2P35, RP3-407E4.4, DRC2, NIFKP9, POM121L14P, IFT70A, SAPCD2P4, PCDHA8, RP11-368M16.9, RP1-172N19.4, AC004069.1, MTND4P1, CCL3P1, RP5-1121H13.1, OR4G1P, CHCHD2P4, NUP210P2, AC005014.5, RPL35AP19, C5orf52,
SGCZ, RP11-93I21.2, RP11-536C10.12, ELFN1, TNIP2, RP11-123N4.4, NPM1P2, RP11-958J22.2, IQCF5, RP1-28C20.1, PRDM12, RP1-137F1.3, THRAP3P1, RP11-22N12.2, RP11-12A20.7, FAM182B, NMRK2, PCDHA9, LL0XNC01-221F2.2, STX1B, RP5-837I24.1, CENPUP1, LCE1E, TCEA1P3, RP11-385N17.3,
NAGPA, GPR79P, KATNBL1P1, MTCO2P33, RP11-85D18.1, RP11-471N19.1, MYNN, FAM90A20, SLC35E1P1, RP11-96J15.1, CLEC4M, GRID2, ZNF513, KCNIP3, TRIM15, SCMH1, SLC45A1, LUC7L, AC027612.4, TOB2, CTD-2192J16.20, GRIN3A, TMEM202, KLHL22, SMAD7,
DUSP2, AP001258.5, IGLV3-32, GPS2P2, RP11-613H2.1, RP11-294C11.5, MTND2P4, TMCO5B, OR5C1, LA16C-60G3.7, SNRPCP11, ANKRD30BP3, AC092646.1, PRLH, H2BC14, LPAR2, YJU2, RP11-449I17.9, GORAB, RP11-30M20.1, RPL5P33, PABPN1L, LMAN2, THEMIS3P, SYNE3,
JMJD7, IGKV1OR2-1, LL0YNC03-29C1.1, OTOP1, KLHDC8A, RP11-100G15.7, PMPCAP1, RTL4, THAP4, RP11-367O10.1, S1PR5, CH507-236L23.2, CH507-338C24.2, RP11-536C10.11, RAB19, CD1B, ABCF2P1, RP11-146E23.2, PRKAG3, RP11-211A18.2, IGHV3-30-2, PTH, DEFB133, PGAM1P2, OR6C6
